# chromosome segregation

Organism: Xenopus tropicalis
Source: Gene Ontology annotations
Aspect: biological process
Evidence codes: IBA biological aspect of ancestor; IEA electronic annotation; ISS sequence or structural similarity

The process in which genetic material, in the form of chromosomes, is organized into specific structures and then physically separated and apportioned to two or more sets. In eukaryotes, chromosome segregation begins with the condensation of chromosomes, includes chromosome separation, and ends when chromosomes have completed movement to the spindle poles.

Genes annotated directly (3):
- naa60 (N(alpha)-acetyltransferase 60, NatF catalytic subunit): acts upstream of or within, ISS | involved in, IBA
- ska2 (spindle and kinetochore associated complex subunit 2): acts upstream of or within, IEA | involved in, IBA
- spc25 (SPC25, NDC80 kinetochore complex component): acts upstream of or within, IEA; ISS | involved in, IBA

Genes annotated directly: acts upstream of or within, ISS (4):
ndc80 ntmt1 setdb2 abraxas2

Genes annotated directly: acts upstream of or within, IEA (5):
- cenpn (centromere protein N)
- dsn1 (DSN1 homolog, MIS12 kinetochore complex component)
- knstrn (kinetochore localized astrin (SPAG5) binding protein)
- ska1 (spindle and kinetochore associated complex subunit 1)
- ska3 (spindle and kinetochore associated complex subunit 3)

Genes annotated directly: involved in, IBA (19):
- actr2 (ARP2 actin-related protein 2 homolog)
- birc5 (baculoviral IAP repeat containing 5)
- birc5l (baculoviral IAP repeat-containing 5 like)
- cdca2 (cell division cycle associated 2)
- cdk5rap2 (CDK5 regulatory subunit associated protein 2)
- cenph (centromere protein H)
- cenpt (centromere protein T)
- cenpw (centromere protein W)
- dlgap5 (discs large homolog associated protein 5)
- mki67 (marker of proliferation Ki-67)
- nde1 (nudE neurodevelopment protein 1)
- ndel1 (nudE neurodevelopment protein 1 like 1)
- nek6 (NIMA-related kinase 6)
- pmf1 (polyamine-modulated factor 1)
- tlk1 (tousled like kinase 1)
- top1 (DNA topoisomerase I gene 1)
- top1.2 (DNA topoisomerase I, gene 2)
- top1mt (DNA topoisomerase I mitochondrial)
- ttk (TTK protein kinase)

Further genes annotated to more specific terms (117):
- tubgcp5 (tubulin gamma complex component 5)
- sycp1 (synaptonemal complex protein 1)
- cenpc (centromere protein C)
- TGas113e22.1
- top2b (DNA topoisomerase II beta)
- map10 (microtubule associated protein 10)
- tubgcp6 (tubulin gamma complex component 6)
- sgo1 (shugoshin 1)
- kif21a (kinesin family member 21A)
- mad1l1 (mitotic arrest deficient 1 like 1)
- psmc3ip (PSMC3 interacting protein)
- trip13 (thyroid hormone receptor interactor 13)
- ppp2r1a (protein phosphatase 2 regulatory subunit A, alpha)
- sac3d1 (SAC3 domain containing 1)
- klhl22 (kelch like family member 22)
- haus6 (HAUS augmin like complex subunit 6)
- syce1 (synaptonemal complex central element protein 1)
- msh5 (mutS homolog 5)
- mapre1 (microtubule associated protein RP/EB family member 1)
- mzt1 (mitotic spindle organizing protein 1)
- abraxas1 (abraxas 1, BRCA1 A complex subunit)
- ncapd2 (non-SMC condensin I complex subunit D2)
- XB5905938 (provisional ortholog of PTTG1 regulator of sister chromatid separation, securin)
- rnf212 (ring finger protein 212)
- nek2 (NIMA related kinase 2)
- tubg1 (tubulin gamma 1)
- mei4 (meiosis-specific 4 homolog (S. cerevisiae))
- syce2 (synaptonemal complex central element protein 2)
- bccip (BRCA2 and CDKN1A interacting protein)
- racgap1.2 (Rac GTPase activating protein 1 gene2)
- phf13 (PHD finger protein 13)
- kash5 (KASH domain containing 5)
- spdl1 (spindle apparatus coiled-coil protein 1)
- kif21b (kinesin family member 21B)
- map9 (microtubule associated protein 9)
- spice1 (spindle and centriole associated protein 1)
- kntc1 (kinetochore associated 1)
- tex11 (testis expressed 11)
- iho1 (interactor of HORMAD1 1)
- eml4 (echinoderm microtubule associated protein like 4)
- haus5 (HAUS augmin like complex subunit 5)
- cenpf (centromere protein F)
- m1ap (meiosis 1 associated protein)
- cenpk (centromere protein K)
- kif4a (kinesin family member 4A)
- cenpi (centromere protein I)
- prc1.2 (protein regulator of cytokinesis 1, gene 2)
- cdca9 (cell division cycle associated 9)
- ccnb1 (cyclin B1)
- cul3 (cullin 3)
- haus4 (HAUS augmin like complex subunit 4)
- ncapg2 (non-SMC condensin II complex subunit G2)
- ncaph (non-SMC condensin I complex subunit H)
- kif7 (kinesin family member 7)
- LOC100488859 (HAUS augmin-like complex subunit 3)
- smc4 (structural maintenance of chromosomes 4)
- nsl1 (NSL1, MIS12 kinetochore complex component)
- hormad1 (HORMA domain containing 1)
- nusap1 (nucleolar and spindle associated protein 1)
- akap8 (A-kinase anchoring protein 8)
- espl1 (extra spindle pole bodies like 1, separase)
- rnf212b (ring finger protein 212B)
- LOC116408313 (protein TASOR-like)
- c4h1orf146 (chromosome 4 C1orf146 homolog)
- haus2 (HAUS augmin like complex subunit 2)
- champ1 (chromosome alignment maintaining phosphoprotein 1)
- rad50 (RAD50 homolog, double strand break repair protein)
- knl1 (kinetochore scaffold 1)
- znf207 (zinc finger protein 207)
- kif11 (kinesin family member 11)
- ankrd53 (ankyrin repeat domain 53)
- kif3b (kinesin family member 3B)
- akap8l (A-kinase anchoring protein 8 like)
- ran (RAN, member RAS oncogene family)
- cdca8 (cell division cycle associated 8)
- tubgcp4 (tubulin gamma complex component 4)
- ccnb1.2 (cyclin B1 gene 2)
- kif23 (kinesin family member 23)
- ppp2r1b (protein phosphatase 2 regulatory subunit A, beta)
- haus1 (HAUS augmin like complex subunit 1)
- fancd2 (FA complementation group D2)
- seh1l (SEH1 like nucleoporin)
- clasp1 (cytoplasmic linker associated protein 1)
- top2a (DNA topoisomerase II alpha)
- LOC100494653 (chromosome-associated kinesin KIF4-like)
- terb1 (telomere repeat binding bouquet formation protein 1)
- kif27 (kinesin family member 27)
- mis12 (MIS12 kinetochore complex component)
- tex15 (testis expressed 15, meiosis and synapsis associated)
- prc1 (protein regulator of cytokinesis 1)
- cenpe (centromere protein E)
- mapre3 (microtubule associated protein RP/EB family member 3)
- kif20b (kinesin family member 20B)
- wapl (WAPL cohesin release factor)
- ncapg (non-SMC condensin I complex subunit G)
- syce3 (synaptonemal complex central element protein 3)
- tubgcp3 (tubulin gamma complex component 3)
- sgo2 (shugoshin 2)
- ncapd3 (non-SMC condensin II complex subunit D3)
- aurkb (aurora kinase B)
- tex14 (testis expressed 14, intercellular bridge forming factor)
- ncaph2 (non-SMC condensin II complex subunit H2)
- sgo2p
- incenp (inner centromere protein)
- racgap1 (Rac GTPase activating protein 1)
- haus7 (HAUS augmin like complex subunit 7)
- spata22 (spermatogenesis associated 22)
- terb2 (telomere repeat binding bouquet formation protein 2)
- aurka (aurora kinase A)
- tpx2 (TPX2, microtubule-associated)
- arhgef10 (Rho guanine nucleotide exchange factor 10)
- six6os1 (six6 opposite strand transcript 1)
- lzts2 (leucine zipper, putative tumor suppressor 2)
- tubgcp2 (tubulin gamma complex component 2)
- mapre2 (microtubule associated protein RP/EB family member 2)
- majin (membrane anchored junction protein)
- haus3 (HAUS augmin like complex subunit 3 gene 1)

Identifier: GO:0007059
Synonyms: chromosome division
Parent terms: is a cell cycle process
Child terms with annotated genes: spindle assembly (47); chromosome separation (4); nuclear chromosome segregation (102)
